Organism: Rattus norvegicus
Source: Gene Ontology annotations
Aspect: molecular function
Evidence codes: IBA biological aspect of ancestor; IEA electronic annotation; ISO sequence orthology

Genes annotated directly (1):
- Hif1an (hypoxia inducible factor 1 subunit alpha inhibitor): enables, IEA; IBA; ISO

GO term: [protein]-asparagine 3-dioxygenase activity
Catalysis of the reaction: peptidyl L-asparagine + 2-oxoglutarate + O2 = peptidyl 3-hydroxy-L-asparagine + succinate + CO2.
Identifier: GO:0036140
Synonyms: peptidyl-asparagine 3-dioxygenase activity
Parent terms: is a 2-oxoglutarate-dependent dioxygenase activity; is a catalytic activity, acting on a protein
